Relations of Saccharomyces cerevisiae RRP15 in curated interaction databases, through Pathway Commons

RRP15 interacts with CCR4 (BioGRID) [PMID 29158339]; HAS1 (BioGRID) [PMID 15769876]; NOC4 (BioGRID) [PMID 29361028]; NOP16 (BioGRID) [PMID 15769876]; NOP56 (BioGRID) [PMID 15769876]; NOP58 (BioGRID) [PMID 21558325]; RPF1 (BioGRID) [PMID 15769876]; RPF2 (IntAct/BioGRID) [PMID 15769876, 21926967, 23788678]; RPL5 (BioGRID) [PMID 15769876]; RRP1 (BioGRID) [PMID 15769876]; SPC24 (BioGRID) [PMID 17634282]; TPK1 (BioGRID) [PMID 16319894]; URB1 (IntAct) [PMID 16554755].